conjunctival
Homo sapiens, Harmonizome dataset GeneRIF Biological Term Annotations

Set type: biological term
Association: gene-biological term associations from literature-supported statements describing functions of genes
Measurement: association by literature curation

Genes (67):
- ABCG2 (ATP binding cassette subfamily G member 2 (JR blood group))
- ADAM3A (ADAM metallopeptidase domain 3A (pseudogene))
- AOC3 (amine oxidase copper containing 3)
- APOA1 (apolipoprotein A1)
- ATP6AP2 (ATPase H+ transporting accessory protein 2)
- BRAF (B-Raf proto-oncogene, serine/threonine kinase)
- CADM3 (cell adhesion molecule 3)
- CD5 (CD5 molecule)
- CDKN2A (cyclin dependent kinase inhibitor 2A)
- CEBPB (CCAAT enhancer binding protein beta)
- CLEC7A (C-type lectin domain containing 7A)
- CMA1 (chymase 1)
- CSPG4 (chondroitin sulfate proteoglycan 4)
- CXCL8 (C-X-C motif chemokine ligand 8)
- DEFB109A (defensin beta 109A (pseudogene))
- DEFB4A (defensin beta 4A)
- EGFR (epidermal growth factor receptor)
- FOXP3 (forkhead box P3)
- GNAQ (G protein subunit alpha q)
- GPX4 (glutathione peroxidase 4)
- HIF1A (hypoxia inducible factor 1 subunit alpha)
- HLA-C (major histocompatibility complex, class I, C)
- HSP90AA1 (heat shock protein 90 alpha family class A member 1)
- HSPA4 (heat shock protein family A (Hsp70) member 4)
- HSPB1 (heat shock protein family B (small) member 1)
- ICAM1 (intercellular adhesion molecule 1)
- IL13 (interleukin 13)
- KIR2DL2 (killer cell immunoglobulin like receptor, two Ig domains and long cytoplasmic tail 2)
- KIR2DL3 (killer cell immunoglobulin like receptor, two Ig domains and long cytoplasmic tail 3)
- KRT13 (keratin 13)
- KRT19 (keratin 19)
- LY96 (lymphocyte antigen 96)
- MAVS (mitochondrial antiviral signaling protein)
- MIR200A (microRNA 200a)
- MIR200B (microRNA 200b)
- MIR200C (microRNA 200c)
- MMP1 (matrix metallopeptidase 1)
- MMP3 (matrix metallopeptidase 3)
- MMP7 (matrix metallopeptidase 7)
- MUC1 (mucin 1, cell surface associated)
- MUC16 (mucin 16, cell surface associated)
- MUC20 (mucin 20, cell surface associated)
- MUC5AC (mucin 5AC, oligomeric mucus/gel-forming)
- NOS2 (nitric oxide synthase 2)
- NRAS (NRAS proto-oncogene, GTPase)
- PRAME (PRAME nuclear receptor transcriptional regulator)
- PTGER3 (prostaglandin E receptor 3)
- RELA (RELA proto-oncogene, NF-kB subunit)
- S100A7 (S100 calcium binding protein A7)
- SELE (selectin E)
- SELL (selectin L)
- SELP (selectin P)
- SHH (sonic hedgehog signaling molecule)
- SPDEF (SAM pointed domain containing ETS transcription factor)
- STAT1 (signal transducer and activator of transcription 1)
- TERT (telomerase reverse transcriptase)
- TFF1 (trefoil factor 1)
- TLR3 (toll like receptor 3)
- TMSB4X (thymosin beta 4 X-linked)
- TNF (tumor necrosis factor)
- TNFRSF14 (TNF receptor superfamily member 14)
- TNFSF13B (TNF superfamily member 13b)
- TP53 (tumor protein p53)
- TSLP (thymic stromal lymphopoietin)
- VEGFA (vascular endothelial growth factor A)
- VHL (von Hippel-Lindau tumor suppressor)
- XDH (xanthine dehydrogenase)
